MP:0000528 delayed kidney development
Mus musculus, Enrichr library MGI Mammalian Phenotype 2017

Set type: genes associated with a phenotype

Genes (15):
Bcl2, Cbs, Rspo2, Pou3f3, Pex5, Wnt9b, Wnt11, Tcf21, Foxd1, Fras1, Nf1, Igf2bp1, Ctnnbip1, Gnas, Pbx1
